SLC2A4RG (SLC2A4 regulator)
Homo sapiens, ChEA3 tissue library, breast

Content: genes co-expressed with the factor in samples of this tissue

Co-expressed genes (300):
PPP1R16A, OGFR, PAK4, ARFGAP1, MED25, SHARPIN, PPP1R37, ZNF865, CTBP1, FKBP8, SIX5, SSBP4, ZNF205, HSF1, SCAF1, FASTK, PTOV1, RTEL1-TNFRSF6B, RHPN1, ZC3H3, PIGQ, RHOT2, RAB40C, ACAP3, CRIP2,
SF3A2, RABL6, TP53I13, LIME1, SNAPC4, TELO2, BRF1, PARP10, B4GALNT4, ZNF213, RBBP8NL, TCEA2, INTS1, TNRC18, ANAPC2, CAPN15, TSC2, ATP13A1, UBALD1, IDUA, PLEKHH3, E4F1, ABHD16B, SAMD10, FBXW5,
LRP3, WDR24, DGKZ, SPPL2B, RTEL1, FAAP100, FAM234A, PNKP, TAF1C, SCRIB, GRAMD1A, PPP1R12C, NPDC1, ZFTRAF1, HDAC10, PFKL, DMPK, PIDD1, GPAA1, GAA, FIZ1, NOXA1, CHTF18, TMEM259, CFAP410,
FZR1, MIB2, ZNF316, POLRMT, CACFD1, RNF31, MAP3K11, AMDHD2, MTA1, RABEP2, DPP7, TMEM175, KMT5C, FBXL19, LZTS2, WDR90, TNK2, GPS1, C1orf159, RAB11FIP3, LMF2, BTBD2, ZNF467, KIFC2, RECQL4,
MIIP, HGS, PRR36, TBC1D10B, ZNF768, IRF2BP1, ABHD17A, EPN1, CLCN7, FBRSL1, WBP1, RFNG, RING1, CPTP, RNPEPL1, DIPK1B, MAP1S, CAPN10, VPS9D1, DHX34, PACS2, STRN4, DCAF15, SAMD1, ADCK5,
CCDC106, GLI4, PIP5K1C, ARHGAP33, DUS1L, LRCH4, ROGDI, REPIN1, FAAH, LRRC45, IL17RC, CLASRP, ENKD1, GLIS2, FBXO46, RUSF1, LAMA5, PKD1P6, TLE5, TBKBP1, EHMT2, MAPK8IP3, PGAP6, BICRA, SCRN2,
SH3GL1P3, MMP17, OBSL1, NEURL4, ANO8, CPSF1, RP11-1212A22.1, DNASE1L2, SGSM2, DGKQ, UCKL1, RHBDF1, CEP131, RP4-583P15.15, PELP1, ATG4B, D2HGDH, MGRN1, PRR12, RP11-514P8.6, SYMPK, SIGIRR, STK25, TMEM86B, NME3,
SLC25A10, ZNF358, TLE2, ISYNA1, XRCC3, ZNF775, ZNF628, TAF6L, SLC26A1, MXD4, PKD1, EML3, INPPL1, INPP5E, SREBF1, PLXNB3, TRMT2A, IRX3, MYL5, SLC38A10, TBC1D17, ZNF444, EVPL, PWWP2B, MCRIP1,
CNKSR1, NSMF, SH3GLB2, KMT2B, TCIRG1, PTPN23, CIC, TESK1, KCTD13, STK11, MROH1, ZNF784, CAMSAP3, ABCA2, ATN1, TAF6, NCKAP5L, AC138969.4, INAFM1, GRK2, METTL25B, DGAT1, RPUSD1, HMG20B, PPAN-P2RY11,
LMF1, WASH7P, ALDH16A1, RASSF7, MAU2, ZGPAT, TUBGCP6, SLC75A1, APBB3, SPATA2L, SLC4A2, TECPR1, ZFPM1, SCAMP4, NAPRT, ZBTB48, TRAPPC14, SHC2, ARHGEF16, NCOR2, MAN2C1, DYNC2I2, ARHGAP39, MAP3K6, METTL26,
TAFAZZIN, CACNB3, EPS8L1, DRD4, PHRF1, LTBP3, ARVCF, GMEB2, DVL1, HSF4, DNAJC4, NUMA1, TUT1, AGRN, SGSH, CEP170B, ARMC5, ADGRL1, MYO15B, ATP13A2, FOXP4, POLD1, GSDMD, USP20, ZNF282,
AP1G2, ADAMTS13, ZBTB7B, NPEPL1, ZNF777, HAGHL, EME2, NOC4L, NFIC, ZMIZ2, ARHGEF19, DTX3, GPSM1, SGSM3, SHKBP1, MAFK, HEXD, TEPSIN, MAMDC4, MIER2, SLX1A, NME4, CRACR2B, ZNF524, ASPSCR1
